Natural killer cell mediated cytotoxicity
Homo sapiens, miEAA, KEGG mature

microRNAs (1446):
hsa-let-7a-2-3p, hsa-let-7a-5p, hsa-let-7b-3p, hsa-let-7b-5p, hsa-let-7c-3p, hsa-let-7c-5p, hsa-let-7d-5p, hsa-let-7e-5p, hsa-let-7f-5p, hsa-let-7g-3p, hsa-let-7g-5p, hsa-let-7i-5p, hsa-miR-1-3p, hsa-miR-100-5p, hsa-miR-101-3p, hsa-miR-101-5p, hsa-miR-103a-2-5p, hsa-miR-103a-3p, hsa-miR-105-5p, hsa-miR-106a-3p, hsa-miR-106a-5p, hsa-miR-106b-5p, hsa-miR-107, hsa-miR-10a-3p, hsa-miR-10a-5p,
hsa-miR-10b-3p, hsa-miR-10b-5p, hsa-miR-1178-3p, hsa-miR-1178-5p, hsa-miR-1180-5p, hsa-miR-1183, hsa-miR-1193, hsa-miR-1199-3p, hsa-miR-1200, hsa-miR-1202, hsa-miR-1206, hsa-miR-1207-3p, hsa-miR-1207-5p, hsa-miR-1208, hsa-miR-122-5p, hsa-miR-1224-3p, hsa-miR-1225-3p, hsa-miR-1226-3p, hsa-miR-1226-5p, hsa-miR-1228-5p, hsa-miR-122b-5p, hsa-miR-1233-5p, hsa-miR-1234-3p, hsa-miR-1238-5p, hsa-miR-124-3p,
hsa-miR-124-5p, hsa-miR-1243, hsa-miR-1244, hsa-miR-1247-3p, hsa-miR-1248, hsa-miR-1249-3p, hsa-miR-1249-5p, hsa-miR-1250-3p, hsa-miR-1255a, hsa-miR-1255b-5p, hsa-miR-1256, hsa-miR-1257, hsa-miR-1258, hsa-miR-125a-3p, hsa-miR-125a-5p, hsa-miR-125b-2-3p, hsa-miR-125b-5p, hsa-miR-126-3p, hsa-miR-1261, hsa-miR-1262, hsa-miR-1265, hsa-miR-1266-3p, hsa-miR-1266-5p, hsa-miR-1268a, hsa-miR-1268b,
hsa-miR-1270, hsa-miR-1271-5p, hsa-miR-1273h-3p, hsa-miR-1273h-5p, hsa-miR-1276, hsa-miR-1277-5p, hsa-miR-1278, hsa-miR-128-3p, hsa-miR-1281, hsa-miR-1283, hsa-miR-1285-3p, hsa-miR-1285-5p, hsa-miR-1288-5p, hsa-miR-1289, hsa-miR-129-1-3p, hsa-miR-129-2-3p, hsa-miR-129-5p, hsa-miR-1294, hsa-miR-1295b-5p, hsa-miR-1296-5p, hsa-miR-1297, hsa-miR-1298-5p, hsa-miR-1299, hsa-miR-1301-3p, hsa-miR-1303,
hsa-miR-1304-3p, hsa-miR-1306-5p, hsa-miR-1307-3p, hsa-miR-130a-3p, hsa-miR-130a-5p, hsa-miR-130b-3p, hsa-miR-130b-5p, hsa-miR-132-3p, hsa-miR-1321, hsa-miR-133a-3p, hsa-miR-133b, hsa-miR-134-5p, hsa-miR-1343-3p, hsa-miR-1343-5p, hsa-miR-136-5p, hsa-miR-138-2-3p, hsa-miR-138-5p, hsa-miR-139-3p, hsa-miR-139-5p, hsa-miR-140-3p, hsa-miR-141-3p, hsa-miR-141-5p, hsa-miR-142-3p, hsa-miR-142-5p, hsa-miR-143-3p,
hsa-miR-143-5p, hsa-miR-144-3p, hsa-miR-145-5p, hsa-miR-1468-3p, hsa-miR-1468-5p, hsa-miR-146a-5p, hsa-miR-1470, hsa-miR-148a-3p, hsa-miR-148a-5p, hsa-miR-148b-3p, hsa-miR-149-3p, hsa-miR-149-5p, hsa-miR-150-5p, hsa-miR-151a-3p, hsa-miR-152-3p, hsa-miR-152-5p, hsa-miR-153-3p, hsa-miR-1537-5p, hsa-miR-154-3p, hsa-miR-155-3p, hsa-miR-155-5p, hsa-miR-1587, hsa-miR-15a-3p, hsa-miR-15a-5p, hsa-miR-15b-5p,
hsa-miR-16-1-3p, hsa-miR-16-2-3p, hsa-miR-16-5p, hsa-miR-17-3p, hsa-miR-17-5p, hsa-miR-181a-2-3p, hsa-miR-181a-5p, hsa-miR-181b-2-3p, hsa-miR-181b-3p, hsa-miR-181b-5p, hsa-miR-181c-5p, hsa-miR-181d-5p, hsa-miR-182-5p, hsa-miR-1825, hsa-miR-1827, hsa-miR-183-3p, hsa-miR-183-5p, hsa-miR-184, hsa-miR-185-3p, hsa-miR-186-3p, hsa-miR-186-5p, hsa-miR-187-3p, hsa-miR-187-5p, hsa-miR-188-5p, hsa-miR-18a-3p,
hsa-miR-18a-5p, hsa-miR-18b-3p, hsa-miR-18b-5p, hsa-miR-1908-3p, hsa-miR-1908-5p, hsa-miR-190a-3p, hsa-miR-191-5p, hsa-miR-1910-3p, hsa-miR-1912-3p, hsa-miR-1913, hsa-miR-1914-3p, hsa-miR-1915-3p, hsa-miR-193a-3p, hsa-miR-193a-5p, hsa-miR-193b-3p, hsa-miR-193b-5p, hsa-miR-194-3p, hsa-miR-194-5p, hsa-miR-195-3p, hsa-miR-195-5p, hsa-miR-196a-3p, hsa-miR-196a-5p, hsa-miR-196b-3p, hsa-miR-196b-5p, hsa-miR-197-3p,
hsa-miR-1972, hsa-miR-1976, hsa-miR-199a-3p, hsa-miR-199a-5p, hsa-miR-199b-3p, hsa-miR-199b-5p, hsa-miR-19a-3p, hsa-miR-19b-3p, hsa-miR-200a-3p, hsa-miR-200b-3p, hsa-miR-200c-3p, hsa-miR-202-3p, hsa-miR-203a-3p, hsa-miR-203b-3p, hsa-miR-204-3p, hsa-miR-204-5p, hsa-miR-2054, hsa-miR-206, hsa-miR-20a-3p, hsa-miR-20a-5p, hsa-miR-20b-3p, hsa-miR-20b-5p, hsa-miR-21-3p, hsa-miR-21-5p, hsa-miR-211-3p,
hsa-miR-211-5p, hsa-miR-2110, hsa-miR-2113, hsa-miR-2114-5p, hsa-miR-2115-3p, hsa-miR-2115-5p, hsa-miR-2117, hsa-miR-212-5p, hsa-miR-214-3p, hsa-miR-214-5p, hsa-miR-216a-3p, hsa-miR-216a-5p, hsa-miR-216b-3p, hsa-miR-216b-5p, hsa-miR-217-5p, hsa-miR-218-1-3p, hsa-miR-218-5p, hsa-miR-219b-3p, hsa-miR-219b-5p, hsa-miR-22-3p, hsa-miR-221-3p, hsa-miR-221-5p, hsa-miR-222-3p, hsa-miR-222-5p, hsa-miR-224-3p,
hsa-miR-224-5p, hsa-miR-2276-3p, hsa-miR-2278, hsa-miR-2355-3p, hsa-miR-2392, hsa-miR-23a-3p, hsa-miR-23a-5p, hsa-miR-23b-3p, hsa-miR-23b-5p, hsa-miR-23c, hsa-miR-24-3p, hsa-miR-2467-3p, hsa-miR-2467-5p, hsa-miR-25-3p, hsa-miR-25-5p, hsa-miR-2681-5p, hsa-miR-2682-5p, hsa-miR-26a-1-3p, hsa-miR-26a-5p, hsa-miR-26b-5p, hsa-miR-27a-3p, hsa-miR-27a-5p, hsa-miR-27b-3p, hsa-miR-28-3p, hsa-miR-28-5p,
hsa-miR-296-3p, hsa-miR-298, hsa-miR-29a-3p, hsa-miR-29a-5p, hsa-miR-29b-2-5p, hsa-miR-29b-3p, hsa-miR-29c-3p, hsa-miR-300, hsa-miR-301a-3p, hsa-miR-301b-3p, hsa-miR-302a-3p, hsa-miR-302a-5p, hsa-miR-302b-3p, hsa-miR-302b-5p, hsa-miR-302c-3p, hsa-miR-302c-5p, hsa-miR-302d-3p, hsa-miR-302d-5p, hsa-miR-302e, hsa-miR-302f, hsa-miR-3064-3p, hsa-miR-3074-5p, hsa-miR-30a-3p, hsa-miR-30a-5p, hsa-miR-30b-3p,
hsa-miR-30b-5p, hsa-miR-30c-1-3p, hsa-miR-30c-2-3p, hsa-miR-30c-5p, hsa-miR-30d-3p, hsa-miR-30d-5p, hsa-miR-30e-3p, hsa-miR-30e-5p, hsa-miR-31-5p, hsa-miR-3117-5p, hsa-miR-3119, hsa-miR-3120-3p, hsa-miR-3120-5p, hsa-miR-3121-3p, hsa-miR-3121-5p, hsa-miR-3123, hsa-miR-3124-3p, hsa-miR-3125, hsa-miR-3126-5p, hsa-miR-3127-3p, hsa-miR-3127-5p, hsa-miR-3129-5p, hsa-miR-3130-3p, hsa-miR-3130-5p, hsa-miR-3133,
hsa-miR-3134, hsa-miR-3135b, hsa-miR-3143, hsa-miR-3144-5p, hsa-miR-3145-5p, hsa-miR-3147, hsa-miR-3148, hsa-miR-3149, hsa-miR-3150a-3p, hsa-miR-3150b-3p, hsa-miR-3151-3p, hsa-miR-3151-5p, hsa-miR-3152-5p, hsa-miR-3153, hsa-miR-3155a, hsa-miR-3155b, hsa-miR-3157-3p, hsa-miR-3157-5p, hsa-miR-3158-5p, hsa-miR-3160-3p, hsa-miR-3160-5p, hsa-miR-3161, hsa-miR-3163, hsa-miR-3166, hsa-miR-3170,
hsa-miR-3173-3p, hsa-miR-3173-5p, hsa-miR-3174, hsa-miR-3175, hsa-miR-3176, hsa-miR-3178, hsa-miR-3179, hsa-miR-3180-5p, hsa-miR-3182, hsa-miR-3183, hsa-miR-3185, hsa-miR-3186-3p, hsa-miR-3187-3p, hsa-miR-3187-5p, hsa-miR-3188, hsa-miR-3189-3p, hsa-miR-3189-5p, hsa-miR-3190-3p, hsa-miR-3190-5p, hsa-miR-3191-3p, hsa-miR-3191-5p, hsa-miR-3192-3p, hsa-miR-3192-5p, hsa-miR-3194-3p, hsa-miR-3194-5p,
hsa-miR-3199, hsa-miR-32-5p, hsa-miR-3201, hsa-miR-3202, hsa-miR-320a-3p, hsa-miR-320b, hsa-miR-323a-3p, hsa-miR-323b-3p, hsa-miR-324-3p, hsa-miR-324-5p, hsa-miR-326, hsa-miR-328-5p, hsa-miR-329-3p, hsa-miR-330-5p, hsa-miR-331-3p, hsa-miR-335-3p, hsa-miR-335-5p, hsa-miR-339-5p, hsa-miR-33a-3p, hsa-miR-33a-5p, hsa-miR-33b-5p, hsa-miR-340-5p, hsa-miR-342-3p, hsa-miR-342-5p, hsa-miR-346,
hsa-miR-34a-3p, hsa-miR-34a-5p, hsa-miR-34b-3p, hsa-miR-34b-5p, hsa-miR-34c-3p, hsa-miR-34c-5p, hsa-miR-3605-5p, hsa-miR-3606-3p, hsa-miR-3609, hsa-miR-361-5p, hsa-miR-3612, hsa-miR-3613-3p, hsa-miR-3614-3p, hsa-miR-3614-5p, hsa-miR-3616-3p, hsa-miR-3616-5p, hsa-miR-3617-3p, hsa-miR-3619-3p, hsa-miR-3619-5p, hsa-miR-362-3p, hsa-miR-3620-3p, hsa-miR-3620-5p, hsa-miR-3622a-3p, hsa-miR-3622b-3p, hsa-miR-3622b-5p,
hsa-miR-363-3p, hsa-miR-3649, hsa-miR-3650, hsa-miR-3652, hsa-miR-3658, hsa-miR-365a-3p, hsa-miR-365a-5p, hsa-miR-365b-3p, hsa-miR-365b-5p, hsa-miR-3660, hsa-miR-3662, hsa-miR-3664-3p, hsa-miR-3664-5p, hsa-miR-3665, hsa-miR-3666, hsa-miR-3667-3p, hsa-miR-367-3p, hsa-miR-3670, hsa-miR-3672, hsa-miR-3674, hsa-miR-3678-3p, hsa-miR-3680-3p, hsa-miR-3681-3p, hsa-miR-3682-5p, hsa-miR-3685,
hsa-miR-3686, hsa-miR-3689a-3p, hsa-miR-3689b-3p, hsa-miR-3689c, hsa-miR-3689d, hsa-miR-369-3p, hsa-miR-3690, hsa-miR-3691-3p, hsa-miR-3692-3p, hsa-miR-3692-5p, hsa-miR-370-3p, hsa-miR-3714, hsa-miR-371b-3p, hsa-miR-371b-5p, hsa-miR-372-3p, hsa-miR-373-3p, hsa-miR-374a-3p, hsa-miR-374a-5p, hsa-miR-374b-5p, hsa-miR-374c-5p, hsa-miR-375-3p, hsa-miR-376a-3p, hsa-miR-376b-3p, hsa-miR-376c-3p, hsa-miR-377-3p,
hsa-miR-377-5p, hsa-miR-378a-3p, hsa-miR-378a-5p, hsa-miR-378g, hsa-miR-381-3p, hsa-miR-381-5p, hsa-miR-382-3p, hsa-miR-382-5p, hsa-miR-383-3p, hsa-miR-383-5p, hsa-miR-384, hsa-miR-3910, hsa-miR-3912-5p, hsa-miR-3913-3p, hsa-miR-3915, hsa-miR-3916, hsa-miR-3919, hsa-miR-3920, hsa-miR-3922-3p, hsa-miR-3922-5p, hsa-miR-3924, hsa-miR-3925-3p, hsa-miR-3925-5p, hsa-miR-3927-3p, hsa-miR-3927-5p,
hsa-miR-3928-3p, hsa-miR-3929, hsa-miR-3934-5p, hsa-miR-3936, hsa-miR-3938, hsa-miR-3941, hsa-miR-3942-3p, hsa-miR-3960, hsa-miR-3972, hsa-miR-3975, hsa-miR-3976, hsa-miR-3977, hsa-miR-409-3p, hsa-miR-410-3p, hsa-miR-411-5p, hsa-miR-421, hsa-miR-422a, hsa-miR-423-3p, hsa-miR-423-5p, hsa-miR-424-5p, hsa-miR-425-3p, hsa-miR-425-5p, hsa-miR-4252, hsa-miR-4253, hsa-miR-4254,
hsa-miR-4257, hsa-miR-4258, hsa-miR-4260, hsa-miR-4261, hsa-miR-4266, hsa-miR-4269, hsa-miR-4270, hsa-miR-4271, hsa-miR-4275, hsa-miR-4276, hsa-miR-4277, hsa-miR-4279, hsa-miR-4280, hsa-miR-4282, hsa-miR-4284, hsa-miR-4286, hsa-miR-4287, hsa-miR-4288, hsa-miR-429, hsa-miR-4290, hsa-miR-4291, hsa-miR-4292, hsa-miR-4293, hsa-miR-4295, hsa-miR-4297,
hsa-miR-4300, hsa-miR-4301, hsa-miR-4302, hsa-miR-4305, hsa-miR-431-5p, hsa-miR-4310, hsa-miR-4311, hsa-miR-4314, hsa-miR-4315, hsa-miR-4317, hsa-miR-4319, hsa-miR-4324, hsa-miR-4325, hsa-miR-4327, hsa-miR-4328, hsa-miR-433-3p, hsa-miR-433-5p, hsa-miR-4418, hsa-miR-4420, hsa-miR-4422, hsa-miR-4424, hsa-miR-4425, hsa-miR-4428, hsa-miR-4430, hsa-miR-4432,
hsa-miR-4433a-3p, hsa-miR-4434, hsa-miR-4435, hsa-miR-4436a, hsa-miR-4436b-5p, hsa-miR-4438, hsa-miR-4441, hsa-miR-4446-3p, hsa-miR-4447, hsa-miR-4450, hsa-miR-4452, hsa-miR-4453, hsa-miR-4455, hsa-miR-4457, hsa-miR-4458, hsa-miR-4463, hsa-miR-4465, hsa-miR-4467, hsa-miR-4468, hsa-miR-4469, hsa-miR-4472, hsa-miR-4476, hsa-miR-4478, hsa-miR-448, hsa-miR-4480,
hsa-miR-4481, hsa-miR-4482-3p, hsa-miR-4482-5p, hsa-miR-4486, hsa-miR-4487, hsa-miR-4490, hsa-miR-4492, hsa-miR-4493, hsa-miR-4498, hsa-miR-4499, hsa-miR-449a, hsa-miR-449b-3p, hsa-miR-449b-5p, hsa-miR-449c-5p, hsa-miR-4500, hsa-miR-4505, hsa-miR-4508, hsa-miR-450a-2-3p, hsa-miR-450b-3p, hsa-miR-450b-5p, hsa-miR-4510, hsa-miR-4511, hsa-miR-4512, hsa-miR-4514, hsa-miR-4516,
hsa-miR-4517, hsa-miR-4518, hsa-miR-4519, hsa-miR-451a, hsa-miR-451b, hsa-miR-452-3p, hsa-miR-452-5p, hsa-miR-4522, hsa-miR-4524a-3p, hsa-miR-4524a-5p, hsa-miR-4524b-3p, hsa-miR-4524b-5p, hsa-miR-4525, hsa-miR-4526, hsa-miR-4529-5p, hsa-miR-4531, hsa-miR-4534, hsa-miR-4537, hsa-miR-4538, hsa-miR-4539, hsa-miR-454-3p, hsa-miR-454-5p, hsa-miR-455-3p, hsa-miR-455-5p, hsa-miR-4632-3p,
hsa-miR-4633-5p, hsa-miR-4634, hsa-miR-4635, hsa-miR-4638-5p, hsa-miR-4639-3p, hsa-miR-4639-5p, hsa-miR-4640-5p, hsa-miR-4641, hsa-miR-4643, hsa-miR-4645-5p, hsa-miR-4646-3p, hsa-miR-4646-5p, hsa-miR-4648, hsa-miR-4649-3p, hsa-miR-4649-5p, hsa-miR-4651, hsa-miR-4652-5p, hsa-miR-4656, hsa-miR-4659a-3p, hsa-miR-4659b-3p, hsa-miR-466, hsa-miR-4660, hsa-miR-4664-5p, hsa-miR-4665-3p, hsa-miR-4666a-5p,
hsa-miR-4666b, hsa-miR-4667-3p, hsa-miR-4667-5p, hsa-miR-4668-5p, hsa-miR-4670-3p, hsa-miR-4671-5p, hsa-miR-4672, hsa-miR-4673, hsa-miR-4675, hsa-miR-4676-5p, hsa-miR-4680-3p, hsa-miR-4680-5p, hsa-miR-4682, hsa-miR-4683, hsa-miR-4684-5p, hsa-miR-4685-3p, hsa-miR-4685-5p, hsa-miR-4686, hsa-miR-4687-5p, hsa-miR-4688, hsa-miR-4689, hsa-miR-4690-3p, hsa-miR-4691-3p, hsa-miR-4691-5p, hsa-miR-4692,
hsa-miR-4693-3p, hsa-miR-4695-3p, hsa-miR-4695-5p, hsa-miR-4697-3p, hsa-miR-4698, hsa-miR-4700-3p, hsa-miR-4700-5p, hsa-miR-4701-3p, hsa-miR-4701-5p, hsa-miR-4703-3p, hsa-miR-4704-5p, hsa-miR-4706, hsa-miR-4707-3p, hsa-miR-4707-5p, hsa-miR-4708-5p, hsa-miR-4710, hsa-miR-4714-3p, hsa-miR-4715-3p, hsa-miR-4716-5p, hsa-miR-4717-3p, hsa-miR-4718, hsa-miR-4719, hsa-miR-4720-3p, hsa-miR-4721, hsa-miR-4722-3p,
hsa-miR-4722-5p, hsa-miR-4723-3p, hsa-miR-4725-3p, hsa-miR-4726-3p, hsa-miR-4726-5p, hsa-miR-4728-5p, hsa-miR-4731-3p, hsa-miR-4731-5p, hsa-miR-4732-5p, hsa-miR-4733-3p, hsa-miR-4733-5p, hsa-miR-4735-3p, hsa-miR-4736, hsa-miR-4737, hsa-miR-4738-3p, hsa-miR-4739, hsa-miR-4740-3p, hsa-miR-4741, hsa-miR-4742-3p, hsa-miR-4743-5p, hsa-miR-4744, hsa-miR-4745-5p, hsa-miR-4747-5p, hsa-miR-4749-5p, hsa-miR-4753-3p,
hsa-miR-4753-5p, hsa-miR-4755-3p, hsa-miR-4755-5p, hsa-miR-4756-3p, hsa-miR-4756-5p, hsa-miR-4758-3p, hsa-miR-4758-5p, hsa-miR-4761-3p, hsa-miR-4763-3p, hsa-miR-4764-3p, hsa-miR-4766-5p, hsa-miR-4768-3p, hsa-miR-4768-5p, hsa-miR-4770, hsa-miR-4771, hsa-miR-4772-3p, hsa-miR-4772-5p, hsa-miR-4774-3p, hsa-miR-4774-5p, hsa-miR-4777-5p, hsa-miR-4778-3p, hsa-miR-4779, hsa-miR-4780, hsa-miR-4781-3p, hsa-miR-4784,
hsa-miR-4786-5p, hsa-miR-4787-3p, hsa-miR-4789-3p, hsa-miR-4789-5p, hsa-miR-4791, hsa-miR-4793-3p, hsa-miR-4793-5p, hsa-miR-4795-5p, hsa-miR-4796-3p, hsa-miR-4799-5p, hsa-miR-4801, hsa-miR-4802-3p, hsa-miR-483-3p, hsa-miR-483-5p, hsa-miR-484, hsa-miR-485-3p, hsa-miR-485-5p, hsa-miR-486-3p, hsa-miR-486-5p, hsa-miR-487a-3p, hsa-miR-487b-3p, hsa-miR-488-5p, hsa-miR-489-3p, hsa-miR-490-3p, hsa-miR-490-5p,
hsa-miR-491-5p, hsa-miR-492, hsa-miR-494-3p, hsa-miR-495-5p, hsa-miR-496, hsa-miR-497-5p, hsa-miR-498-5p, hsa-miR-4999-5p, hsa-miR-499a-3p, hsa-miR-499a-5p, hsa-miR-499b-3p, hsa-miR-5000-3p, hsa-miR-5000-5p, hsa-miR-5001-5p, hsa-miR-5002-5p, hsa-miR-5003-5p, hsa-miR-5006-3p, hsa-miR-5006-5p, hsa-miR-5007-5p, hsa-miR-500a-3p, hsa-miR-500a-5p, hsa-miR-500b-3p, hsa-miR-501-5p, hsa-miR-5010-3p, hsa-miR-5010-5p,
hsa-miR-5011-3p, hsa-miR-5011-5p, hsa-miR-503-3p, hsa-miR-503-5p, hsa-miR-504-3p, hsa-miR-504-5p, hsa-miR-5047, hsa-miR-505-3p, hsa-miR-506-3p, hsa-miR-507, hsa-miR-5088-3p, hsa-miR-5088-5p, hsa-miR-5089-3p, hsa-miR-5089-5p, hsa-miR-509-3-5p, hsa-miR-509-3p, hsa-miR-509-5p, hsa-miR-5093, hsa-miR-5094, hsa-miR-510-5p, hsa-miR-511-5p, hsa-miR-512-3p, hsa-miR-512-5p, hsa-miR-513a-3p, hsa-miR-513a-5p,
hsa-miR-513b-5p, hsa-miR-513c-3p, hsa-miR-513c-5p, hsa-miR-514a-3p, hsa-miR-514a-5p, hsa-miR-514b-3p, hsa-miR-514b-5p, hsa-miR-515-5p, hsa-miR-516a-3p, hsa-miR-516b-3p, hsa-miR-516b-5p, hsa-miR-517-5p, hsa-miR-517a-3p, hsa-miR-517c-3p, hsa-miR-5186, hsa-miR-5189-3p, hsa-miR-5189-5p, hsa-miR-518a-5p, hsa-miR-518c-5p, hsa-miR-518d-5p, hsa-miR-518e-5p, hsa-miR-518f-5p, hsa-miR-5190, hsa-miR-5193, hsa-miR-5195-5p,
hsa-miR-5196-3p, hsa-miR-5196-5p, hsa-miR-5197-3p, hsa-miR-519a-3p, hsa-miR-519a-5p, hsa-miR-519b-3p, hsa-miR-519b-5p, hsa-miR-519c-3p, hsa-miR-519c-5p, hsa-miR-519d-3p, hsa-miR-519e-5p, hsa-miR-520a-3p, hsa-miR-520a-5p, hsa-miR-520b-3p, hsa-miR-520c-3p, hsa-miR-520c-5p, hsa-miR-520d-3p, hsa-miR-520d-5p, hsa-miR-520e-3p, hsa-miR-520f-3p, hsa-miR-520f-5p, hsa-miR-520g-3p, hsa-miR-520g-5p, hsa-miR-520h, hsa-miR-522-3p,
hsa-miR-522-5p, hsa-miR-523-5p, hsa-miR-524-3p, hsa-miR-524-5p, hsa-miR-525-3p, hsa-miR-525-5p, hsa-miR-526a-5p, hsa-miR-526b-3p, hsa-miR-526b-5p, hsa-miR-527, hsa-miR-532-3p, hsa-miR-532-5p, hsa-miR-539-3p, hsa-miR-541-3p, hsa-miR-541-5p, hsa-miR-542-3p, hsa-miR-542-5p, hsa-miR-543, hsa-miR-544b, hsa-miR-545-3p, hsa-miR-548a-3p, hsa-miR-548a-5p, hsa-miR-548aa, hsa-miR-548ab, hsa-miR-548ac,
hsa-miR-548ad-5p, hsa-miR-548ae-3p, hsa-miR-548ae-5p, hsa-miR-548ah-3p, hsa-miR-548ah-5p, hsa-miR-548aj-3p, hsa-miR-548ak, hsa-miR-548am-3p, hsa-miR-548am-5p, hsa-miR-548an, hsa-miR-548ao-5p, hsa-miR-548ap-3p, hsa-miR-548ap-5p, hsa-miR-548aq-3p, hsa-miR-548aq-5p, hsa-miR-548ar-3p, hsa-miR-548ar-5p, hsa-miR-548as-3p, hsa-miR-548as-5p, hsa-miR-548au-5p, hsa-miR-548av-5p, hsa-miR-548ax, hsa-miR-548ay-5p, hsa-miR-548az-3p, hsa-miR-548az-5p,
hsa-miR-548b-3p, hsa-miR-548b-5p, hsa-miR-548bb-3p, hsa-miR-548bb-5p, hsa-miR-548c-3p, hsa-miR-548c-5p, hsa-miR-548d-3p, hsa-miR-548d-5p, hsa-miR-548e-3p, hsa-miR-548e-5p, hsa-miR-548f-3p, hsa-miR-548h-3p, hsa-miR-548h-5p, hsa-miR-548i, hsa-miR-548j-3p, hsa-miR-548j-5p, hsa-miR-548k, hsa-miR-548l, hsa-miR-548n, hsa-miR-548o-5p, hsa-miR-548p, hsa-miR-548s, hsa-miR-548t-3p, hsa-miR-548t-5p, hsa-miR-548u,
hsa-miR-548w, hsa-miR-548x-3p, hsa-miR-548y, hsa-miR-548z, hsa-miR-550a-3p, hsa-miR-552-3p, hsa-miR-552-5p, hsa-miR-556-5p, hsa-miR-557, hsa-miR-5571-5p, hsa-miR-5572, hsa-miR-558, hsa-miR-5580-3p, hsa-miR-5581-5p, hsa-miR-5582-3p, hsa-miR-5582-5p, hsa-miR-5583-3p, hsa-miR-5584-5p, hsa-miR-5585-3p, hsa-miR-5586-3p, hsa-miR-5587-3p, hsa-miR-5587-5p, hsa-miR-5588-3p, hsa-miR-5589-3p, hsa-miR-5589-5p,
hsa-miR-559, hsa-miR-5590-3p, hsa-miR-5591-3p, hsa-miR-5591-5p, hsa-miR-561-5p, hsa-miR-562, hsa-miR-564, hsa-miR-568, hsa-miR-5682, hsa-miR-5683, hsa-miR-5684, hsa-miR-5685, hsa-miR-5690, hsa-miR-5692a, hsa-miR-5692b, hsa-miR-5692c, hsa-miR-5693, hsa-miR-5695, hsa-miR-5697, hsa-miR-5698, hsa-miR-5699-5p, hsa-miR-570-3p, hsa-miR-5700, hsa-miR-5701, hsa-miR-5702,
hsa-miR-5703, hsa-miR-573, hsa-miR-574-3p, hsa-miR-574-5p, hsa-miR-575, hsa-miR-576-5p, hsa-miR-578, hsa-miR-5787, hsa-miR-579-3p, hsa-miR-582-5p, hsa-miR-583, hsa-miR-584-5p, hsa-miR-585-3p, hsa-miR-586, hsa-miR-588, hsa-miR-593-3p, hsa-miR-603, hsa-miR-605-3p, hsa-miR-607, hsa-miR-6074, hsa-miR-6076, hsa-miR-6077, hsa-miR-6078, hsa-miR-6079, hsa-miR-608,
hsa-miR-6080, hsa-miR-6081, hsa-miR-6083, hsa-miR-6084, hsa-miR-6085, hsa-miR-6086, hsa-miR-6088, hsa-miR-6089, hsa-miR-6090, hsa-miR-610, hsa-miR-612, hsa-miR-6124, hsa-miR-6126, hsa-miR-6127, hsa-miR-6128, hsa-miR-6129, hsa-miR-613, hsa-miR-6130, hsa-miR-6133, hsa-miR-6134, hsa-miR-615-3p, hsa-miR-615-5p, hsa-miR-6165, hsa-miR-618, hsa-miR-619-5p,
hsa-miR-620, hsa-miR-622, hsa-miR-623, hsa-miR-624-3p, hsa-miR-624-5p, hsa-miR-626, hsa-miR-627-3p, hsa-miR-628-5p, hsa-miR-629-3p, hsa-miR-631, hsa-miR-632, hsa-miR-635, hsa-miR-636, hsa-miR-640, hsa-miR-642a-3p, hsa-miR-642a-5p, hsa-miR-642b-3p, hsa-miR-642b-5p, hsa-miR-646, hsa-miR-647, hsa-miR-6499-3p, hsa-miR-6499-5p, hsa-miR-650, hsa-miR-6500-3p, hsa-miR-6501-3p,
hsa-miR-6501-5p, hsa-miR-6504-3p, hsa-miR-6506-5p, hsa-miR-6507-5p, hsa-miR-6509-3p, hsa-miR-651-3p, hsa-miR-651-5p, hsa-miR-6510-3p, hsa-miR-6511a-3p, hsa-miR-6511a-5p, hsa-miR-6511b-3p, hsa-miR-6512-3p, hsa-miR-6512-5p, hsa-miR-6513-3p, hsa-miR-6513-5p, hsa-miR-6514-3p, hsa-miR-6516-3p, hsa-miR-6516-5p, hsa-miR-652-3p, hsa-miR-653-3p, hsa-miR-654-3p, hsa-miR-654-5p, hsa-miR-655-3p, hsa-miR-655-5p, hsa-miR-656-3p,
hsa-miR-658, hsa-miR-659-3p, hsa-miR-660-3p, hsa-miR-663a, hsa-miR-665, hsa-miR-668-3p, hsa-miR-668-5p, hsa-miR-670-3p, hsa-miR-671-5p, hsa-miR-6715a-3p, hsa-miR-6715b-5p, hsa-miR-6716-5p, hsa-miR-6717-5p, hsa-miR-6720-3p, hsa-miR-6720-5p, hsa-miR-6721-5p, hsa-miR-6726-3p, hsa-miR-6726-5p, hsa-miR-6727-3p, hsa-miR-6728-3p, hsa-miR-6728-5p, hsa-miR-6729-3p, hsa-miR-6729-5p, hsa-miR-6730-3p, hsa-miR-6730-5p,
hsa-miR-6731-5p, hsa-miR-6732-3p, hsa-miR-6733-3p, hsa-miR-6733-5p, hsa-miR-6734-3p, hsa-miR-6736-3p, hsa-miR-6736-5p, hsa-miR-6737-5p, hsa-miR-6739-5p, hsa-miR-6740-3p, hsa-miR-6741-3p, hsa-miR-6742-3p, hsa-miR-6742-5p, hsa-miR-6743-3p, hsa-miR-6743-5p, hsa-miR-6746-5p, hsa-miR-6747-3p, hsa-miR-6747-5p, hsa-miR-6748-3p, hsa-miR-6750-5p, hsa-miR-6752-3p, hsa-miR-6754-5p, hsa-miR-6756-3p, hsa-miR-6756-5p, hsa-miR-6758-3p,
hsa-miR-6758-5p, hsa-miR-6760-3p, hsa-miR-6760-5p, hsa-miR-6762-3p, hsa-miR-6762-5p, hsa-miR-6763-3p, hsa-miR-6763-5p, hsa-miR-6764-3p, hsa-miR-6764-5p, hsa-miR-6765-3p, hsa-miR-6766-5p, hsa-miR-6768-5p, hsa-miR-6769a-3p, hsa-miR-6769b-3p, hsa-miR-6770-3p, hsa-miR-6770-5p, hsa-miR-6771-5p, hsa-miR-6773-3p, hsa-miR-6774-5p, hsa-miR-6777-3p, hsa-miR-6777-5p, hsa-miR-6778-3p, hsa-miR-6778-5p, hsa-miR-6779-3p, hsa-miR-6779-5p,
hsa-miR-6780a-3p, hsa-miR-6780a-5p, hsa-miR-6780b-3p, hsa-miR-6780b-5p, hsa-miR-6783-3p, hsa-miR-6783-5p, hsa-miR-6784-5p, hsa-miR-6785-3p, hsa-miR-6785-5p, hsa-miR-6786-3p, hsa-miR-6786-5p, hsa-miR-6787-3p, hsa-miR-6787-5p, hsa-miR-6788-5p, hsa-miR-6789-3p, hsa-miR-6789-5p, hsa-miR-6790-3p, hsa-miR-6791-3p, hsa-miR-6791-5p, hsa-miR-6792-3p, hsa-miR-6793-3p, hsa-miR-6795-5p, hsa-miR-6796-3p, hsa-miR-6796-5p, hsa-miR-6797-3p,
hsa-miR-6797-5p, hsa-miR-6798-5p, hsa-miR-6799-3p, hsa-miR-6799-5p, hsa-miR-6800-3p, hsa-miR-6802-5p, hsa-miR-6804-3p, hsa-miR-6805-5p, hsa-miR-6807-3p, hsa-miR-6807-5p, hsa-miR-6808-3p, hsa-miR-6808-5p, hsa-miR-6809-3p, hsa-miR-6810-5p, hsa-miR-6811-3p, hsa-miR-6812-5p, hsa-miR-6813-5p, hsa-miR-6814-5p, hsa-miR-6815-3p, hsa-miR-6815-5p, hsa-miR-6817-3p, hsa-miR-6818-3p, hsa-miR-6818-5p, hsa-miR-6819-3p, hsa-miR-6819-5p,
hsa-miR-6820-5p, hsa-miR-6821-3p, hsa-miR-6821-5p, hsa-miR-6822-5p, hsa-miR-6823-5p, hsa-miR-6824-3p, hsa-miR-6825-5p, hsa-miR-6826-5p, hsa-miR-6827-5p, hsa-miR-6828-5p, hsa-miR-6829-3p, hsa-miR-6829-5p, hsa-miR-6830-5p, hsa-miR-6831-5p, hsa-miR-6832-3p, hsa-miR-6832-5p, hsa-miR-6833-3p, hsa-miR-6833-5p, hsa-miR-6834-5p, hsa-miR-6835-3p, hsa-miR-6836-3p, hsa-miR-6837-5p, hsa-miR-6838-5p, hsa-miR-6840-3p, hsa-miR-6840-5p,
hsa-miR-6842-3p, hsa-miR-6845-3p, hsa-miR-6845-5p, hsa-miR-6846-3p, hsa-miR-6846-5p, hsa-miR-6847-3p, hsa-miR-6847-5p, hsa-miR-6848-5p, hsa-miR-6849-3p, hsa-miR-6851-3p, hsa-miR-6851-5p, hsa-miR-6852-5p, hsa-miR-6853-5p, hsa-miR-6854-5p, hsa-miR-6855-5p, hsa-miR-6856-3p, hsa-miR-6856-5p, hsa-miR-6857-5p, hsa-miR-6858-3p, hsa-miR-6858-5p, hsa-miR-6859-3p, hsa-miR-6859-5p, hsa-miR-6860, hsa-miR-6862-5p, hsa-miR-6864-3p,
hsa-miR-6865-3p, hsa-miR-6865-5p, hsa-miR-6866-3p, hsa-miR-6866-5p, hsa-miR-6867-3p, hsa-miR-6867-5p, hsa-miR-6868-3p, hsa-miR-6869-5p, hsa-miR-6870-3p, hsa-miR-6871-3p, hsa-miR-6873-3p, hsa-miR-6875-3p, hsa-miR-6875-5p, hsa-miR-6876-3p, hsa-miR-6876-5p, hsa-miR-6877-3p, hsa-miR-6878-3p, hsa-miR-6878-5p, hsa-miR-6879-3p, hsa-miR-6880-5p, hsa-miR-6881-3p, hsa-miR-6883-3p, hsa-miR-6883-5p, hsa-miR-6884-3p, hsa-miR-6884-5p,
hsa-miR-6885-3p, hsa-miR-6885-5p, hsa-miR-6886-3p, hsa-miR-6887-5p, hsa-miR-6888-3p, hsa-miR-6888-5p, hsa-miR-6889-5p, hsa-miR-6890-3p, hsa-miR-6890-5p, hsa-miR-6891-5p, hsa-miR-6892-3p, hsa-miR-6893-3p, hsa-miR-6893-5p, hsa-miR-6894-5p, hsa-miR-6895-3p, hsa-miR-6895-5p, hsa-miR-7-1-3p, hsa-miR-7-5p, hsa-miR-708-3p, hsa-miR-7106-3p, hsa-miR-7106-5p, hsa-miR-7107-5p, hsa-miR-7109-3p, hsa-miR-7109-5p, hsa-miR-7110-3p,
hsa-miR-7111-3p, hsa-miR-7113-3p, hsa-miR-7113-5p, hsa-miR-7114-3p, hsa-miR-7114-5p, hsa-miR-7150, hsa-miR-7151-5p, hsa-miR-7152-5p, hsa-miR-7154-3p, hsa-miR-7154-5p, hsa-miR-7155-5p, hsa-miR-7156-3p, hsa-miR-7157-5p, hsa-miR-7158-3p, hsa-miR-7160-5p, hsa-miR-7161-5p, hsa-miR-7162-3p, hsa-miR-7162-5p, hsa-miR-744-3p, hsa-miR-744-5p, hsa-miR-760, hsa-miR-761, hsa-miR-762, hsa-miR-764, hsa-miR-765,
hsa-miR-766-3p, hsa-miR-766-5p, hsa-miR-767-5p, hsa-miR-769-3p, hsa-miR-769-5p, hsa-miR-7703, hsa-miR-7704, hsa-miR-7706, hsa-miR-7846-3p, hsa-miR-7847-3p, hsa-miR-7849-3p, hsa-miR-7851-3p, hsa-miR-7853-5p, hsa-miR-7856-5p, hsa-miR-7973, hsa-miR-7977, hsa-miR-8052, hsa-miR-8053, hsa-miR-8054, hsa-miR-8060, hsa-miR-8062, hsa-miR-8063, hsa-miR-8065, hsa-miR-8068, hsa-miR-8072,
hsa-miR-8073, hsa-miR-8077, hsa-miR-8082, hsa-miR-8084, hsa-miR-8085, hsa-miR-8089, hsa-miR-8485, hsa-miR-873-3p, hsa-miR-873-5p, hsa-miR-875-3p, hsa-miR-877-3p, hsa-miR-877-5p, hsa-miR-885-5p, hsa-miR-888-5p, hsa-miR-889-3p, hsa-miR-889-5p, hsa-miR-890, hsa-miR-891a-3p, hsa-miR-892b, hsa-miR-892c-5p, hsa-miR-9-3p, hsa-miR-9-5p, hsa-miR-920, hsa-miR-922, hsa-miR-924,
hsa-miR-92a-1-5p, hsa-miR-92a-2-5p, hsa-miR-92a-3p, hsa-miR-92b-3p, hsa-miR-93-3p, hsa-miR-93-5p, hsa-miR-936, hsa-miR-937-5p, hsa-miR-938, hsa-miR-939-3p, hsa-miR-939-5p, hsa-miR-940, hsa-miR-942-5p, hsa-miR-944, hsa-miR-9500, hsa-miR-96-3p, hsa-miR-96-5p, hsa-miR-98-3p, hsa-miR-98-5p, hsa-miR-99a-3p, hsa-miR-99b-3p
